collagen metabolic process
Danio rerio, ZFIN single-gene phenotypes, by affected structure or process

The chemical reactions and pathways involving collagen, any of a group of fibrous proteins of very high tensile strength that form the main component of connective tissue in animals. Collagen is highly enriched in glycine (some regions are 33% glycine) and proline, occurring predominantly as 3-hydroxyproline (about 20%).

Identifier: GO:0032963
Synonyms: collagen metabolism
Parent terms: is a metabolic process
Child terms with annotated genes: collagen biosynthetic process (2)
Aspect: biological process

Genes whose perturbation gives this phenotype (1):
- bmp1a (bone morphogenetic protein 1a): (disrupted) bmp1a<tm317a/tm317a> ZDB-PUB-120410-3

Further genes annotated to more specific terms (2):
- creb3l2 (cAMP responsive element binding protein 3 like 2)
- sec24d (SEC24 homolog D, COPII coat complex component)
